Curated Gene Ontology annotations of one organism
Evidence codes: EXP inferred from experiment; ISS sequence or structural similarity

proteasome core complex, alpha-subunit complex (cellular component, GO:0019773)
- psmA (Proteasome subunit alpha): part of, ISS

homoserine O-acetyltransferase activity (molecular function, GO:0004414)
- metXA (Homoserine O-acetyltransferase): enables, EXP PMID:28581482

Organism: Methanosphaerula palustris E1-9c
